Organism: Mus musculus
Source: singleCellBase
Tissue: Breast

Markers, PMID 30042390 (2):
- Pdgfrb (platelet derived growth factor receptor, beta polypeptide)
- Pdpn (podoplanin)

Markers, PMID 31152164 (2):
- Efemp1 (epidermal growth factor-containing fibulin-like extracellular matrix protein 1)
- Col12a1 (collagen, type XII, alpha 1)

Markers, PMID 32117236 (4):
Col3a1 Postn Dcn Col1a1

Markers, PMID 32455670 (6):
- Cd53 (CD53 antigen)
- Cd74 (CD74 antigen (invariant polypeptide of major histocompatibility complex, class II antigen-associated))
- Cdk1 (cyclin dependent kinase 1)
- Crabp1 (cellular retinoic acid binding protein I)
- Ly6c1 (lymphocyte antigen 6 family member C1)
- s Acta2

Markers, PMID 32455670 (3):
Col1a1, Dcn, Pdgfra

Markers, PMID 32840210 (1):
Col1a2

Cell type: Fibroblasts, Breast
Subtypes: Cancer associated fibroblasts (CAFS)
Papers: Targeting stromal remodeling and cancer stem cell plasticity overcomes chemoresistance in triple negative breast cancer | High-throughput single-cell ChIP-seq identifies heterogeneity of chromatin states in breast cancer | Transcriptomic Features of T Cell-Barren Tumors Are Conserved Across Diverse Tumor Types | Single-Cell Transcriptomic Analysis of Tumor-Derived Fibroblasts and Normal Tissue-Resident Fibroblasts Reveals Fibroblast Heterogeneity in Breast Cancer | Single-cell RNA-sequencing reveals distinct patterns of cell state heterogeneity in Mouse models of breast cancer
